MFSD5
Homo sapiens, miEAA, miRTarBase mature

microRNAs (2):
hsa-miR-7-5p, hsa-miR-98-5p
